fibrosis of extraocular muscles, congenital, 3A, with or without extraocular involvement
Homo sapiens, GenCC gene-disease validity submissions

Identifier: MONDO:0010912

Genes (1):
- TUBB3 (tubulin beta 3 class III): strong (autosomal dominant, Genomics England PanelApp); strong (autosomal dominant, Labcorp Genetics (formerly Invitae)) PMID:20074521; strong (autosomal dominant, G2P) PMID:10393037 PMID:12073023; strong (autosomal dominant, PanelApp Australia) PMID:20074521 PMID:20829227
